# M15.60

Organism: Homo sapiens
Source: BloodGen3 blood transcription modules
Method: co-expression across 16 blood transcriptome conditions

Genes (25):
HACD3, HS.374278, HS.436879, TDP1, PARC, NEMP1, TRAM2, ZNF76, RMP64, ZNF550, RSAD1, CTPS1, RNF214, EXOSC2, KIF5C, TNFRSF10A, LOC728037, NOPCHAP1, SLC39A10, EXO5, CD320, LOC442535, DOLK, ADPRM, RADX

Module aggregate: A1
